Gene list: regulation of phosphorylation (GO:0042325)
Species: Caenorhabditis elegans
Database: WormEnrichr library Coexpression Predicted GO Biological Process 2018
Set type: genes predicted for the term from their co-expression with genes already linked to it

Genes (200):
aars-2, abi-1, acl-2, acl-3, acly-2, air-1, aka-1, algn-8, aos-1, apx-1, arl-8, arx-2, atx-3, C01F1.6, C01G10.7, C04B4.2, C11D2.4, C17G10.1, C34C12.8, C36A4.4, ccz-1, cdc-48.1, cdc-48.2, cec-10, ced-2,
ced-3, cgh-1, chin-1, chk-1, chl-1, cit-1.1, clk-2, coq-5, cox-15, cpar-1, cpb-3, cpg-1, cpg-2, cri-3, cyb-2.1, cyb-2.2, cye-1, cyp-31A2, daf-18, daf-41, dhhc-6, dis-3, dna-2, dnj-9, dog-1,
drp-1, drr-2, ehbp-1, eif-2A, elli-1, emc-6, erfa-3, exo-3, exos-4.2, F52B5.2, F52C12.2, F52C6.3, fcho-1, fem-2, gclm-1, gfat-2, gla-3, gld-1, gld-3, glp-1, gpd-1, gpd-4, gtf-2H3, him-3, his-74,
hmg-12, hmp-2, hop-1, hrde-1, htp-1, hxk-1, ife-3, ima-2, imb-3, inx-22, K12D12.5, kars-1, kca-1, klp-19, lat-1, lin-54, ltah-1.1, marc-3, mars-1, mbk-2, mcat-1, mdh-2, meg-1, mex-1, mex-5,
mre-11, mrp-4, mrp-7, msh-6, mter-4, mut-7, nos-1, npp-14, npp-7, npp-9, nprl-3, nse-1, nsun-5, nud-1, num-1, nyn-2, oma-2, ooc-3, orc-1, pal-1, par-3, par-5, pas-1, pas-6, pas-7,
pbs-2, pfn-1, pie-1, pig-1, plk-2, plst-1, pos-1, puf-3, puf-5, puf-6, puf-8, pup-2, pyk-1, rab-6.1, rab-8, ran-3, ran-5, rga-3, rme-2, rml-1, rnp-8, rpn-5, rpn-7, rpt-1, sam-4,
samp-1, sao-1, sart-3, scc-1, sel-11, sep-1, sgt-1, snpc-1.2, snpn-1, spe-39, spk-1, spn-4, sqv-1, sqv-5, srdf-3, sup-17, swah-1, T05H10.1, taf-2, tbc-2, tbc-20, tdc-1, tdpt-1, tomm-40, tsen-54,
tufm-2, uba-1, unc-59, unc-71, usip-1, vacl-14, vbh-1, vha-7, vps-26, vps-35, wago-4, wdr-20, wee-1.3, xpa-1, xpf-1, xpo-2, Y48B6A.13, Y57A10A.31, Y57G11C.33, zipt-11, zipt-7.1, ztf-8, zwl-1, zyg-11, zyg-9
